Phenotype: larval intersegmental nerve branch ISNd of A1-7
Species: Drosophila melanogaster
Database: FlyBase phenotype annotations (phenotypic class, or the anatomical structure affected)
Description: A ventral branch of the intersegmental nerve of segments A1-7 that exits the ventral nerve cord through the anterior root of the intersegmental nerve. Its branching point is ventral to that of ISNb. It consists mostly of motorneuron axons whose soma is located in the next anterior segment, which innervate various ventral somatic muscles.
Identifier: FBbt:00007327
Synonyms: SNd
Parent terms: is a larval abdominal nerve; part of larval abdominal intersegmental nerve

Genes whose perturbation gives this phenotype (2):
- NT1 (Neurotrophin 1): NT1<41> PMID:19018662
- tutl (turtle): tutl<k14703> PMID:19686588; tutl<01085> PMID:19686588; tutl<ex383> PMID:19686588
